GO term: DNA end binding
Species: Dictyostelium discoideum
Database: Gene Ontology annotations
Description: Binding to DNA ends exposed by the creation of double-strand breaks (DSBs).
Identifier: GO:0045027
Parent terms: is a DNA binding
Aspect: molecular function
Evidence codes: IBA biological aspect of ancestor

Genes annotated directly (1):
- DDB_G0284785 (hypothetical protein): enables, IBA
